Set: Progressive osseous heteroplasia
Species: Homo sapiens
Database: Enrichr library Rare Diseases AutoRIF Gene Lists
Set type: genes associated with a disease
Resource: https://amp.pharm.mssm.edu/geneshot/

Genes (23):
ACVR1 ALK BMP4 CEBPA EBP GHRH GNAS GRB10 HP IGF1 IGF2 IHH OSCAR PALM PDE4D PRKAR1A PTH PTH1R RECQL4 RUNX2 SHH SNURF STX16
